# MYC-22102868-BL-HUMAN

Organism: Homo sapiens
Source: Harmonizome dataset ChEA Transcription Factor Binding Site Profiles
Set type: transcription factor binding site profile
Association: gene-transcription factor binding site profile associations from low-throughput or high-throughput transcription factor functional studies
Measurement: association by data aggregation

Genes (658):
HP1BP3, ADK, AZIN1, NFATC3, MYNN, TIAL1, LRRC34, ANP32B, PPM1A, KMT2A, HNRNPL, CUL1, JTB, CCDC97, LY9, MTRFR, SMAD3, MYCBP2, RHOH, ATP2A2, CHD3, REX1BD, DNAJA2, PPP1R9B, SLC2A1,
RFX7, SYVN1, KLHDC4, ACY1, PARK7, PRMT2IP, ZNF524, SMARCA4, HPDL, CAPN10, STT3A, IGF2BP1, HMGA1, TYSND1, GLIS2, ESPNL, LDB1, ZNF236, PRELID3A, FERMT3, NFKBIA, ZC3H3, GATD1, RASGRP2, ACY3,
GNA13, RAI1, NUMBL, MLLT6, SETD7, GALNT14, ICAM1, KAT6A, SWSAP1, ARRDC2, ASB2, TBC1D22A, TUBB, PLCG2, PDCD7, ADCY7, FBXO31, EIF4A1, HNRNPF, BAZ1A, RNF166, TBC1D14, EPS15L1, DIS3L, LIMK1,
UBE2N, GDF15, CIITA, COTL1, HES1, ARID1A, GOT2, NR1D1, CHID1, KLF13, SCARB1, TAF1C, ACBD5, USP6NL, NBEAL2, AHSA1, RBM38, ERH, ATG16L2, BEND3, ERCC1, RPL19, CORO1A, BCOR, MAP2K3,
PTMA, CAPRIN1, SRSF1, CAMK1D, GET4, VPS26C, RAB21, SEC13, WNT10A, PTPN7, MIEF1, SCYL1, KDM6B, ABHD16B, RBFOX2, SYNGAP1, PTGES3, KPNA2, LIG4, FLI1, SCAF11, DCLRE1C, UBTF, TRMU, RPL7P3,
ZNF804A, EPB41, ENG, KLF12, MBTPS1, ORAI1, TRAF4, SMAD7, SLC43A3, PMS2P3, ZC3H6, SLC25A38, HNRNPAB, FAM241A, CPLANE2, MEMO1, SOX12, S1PR2, NDUFV2, SLC25A19, NEIL1, MEAK7, ALDH3B2, GDI2, ARHGAP45,
RGS10, ZNF367, IVNS1ABP, SYNCRIP, GATAD2A, XXYLT1, PIGX, HNRNPD, SLC25A36, MKLN1, CNOT8, GRK2, SLC43A1, QSOX2, GALK1, MCRIP1, CBFA2T3, GPI, GLI1, ID1, ZHX2, CLN6, NFATC1, MEIS2, ZC3H7B,
E2F1, CORO2B, TMC8, ELP6, ORAI2, CDCA4, BCL7A, GSE1, MIR629, SFPQ, PISD, HSP90AB1, TENT4A, ZNF425, TOB2, NEK6, FCRLB, DIPK2A, NSMF, ANKRD60, CHAC1, ADNP, CYBA, XPOT, SLC9A1,
DCP1B, CYC1, GRSF1, USP3, VOPP1, TUBA1B, SLC33A2, PPCDC, EGR1, SPIB, GLCCI1, ZNF282, SON, SFT2D3, KREMEN2, FKBP2, PPP6R1, CALD1, FTL, TIMCCP1, NPHP4, CLEC16A, TNPO2, JADE2, CA5BP1,
BCL11A, CYREN, IL21R, RAD23B, SYK, NCOR2, ARID3A, IRS1, PPP2R5C, SMARCC1, RGS16, LYL1, IRF2BP2, EBF1, TCF25, LEF1, STAT6, BMF, TEX19, DPYSL2, ANKLE1, DCAF5, MRPL34, SLC17A9, EPOP,
FASN, STAG1, NFX1, ACTL8, ST14, MRPL36, STIP1, EIF5B, IPO7, SH2B2, TMEM131L, LRIG1, LSM14B, CXXC5, RINL, ZCCHC3, NUP210, NAP1L1, TASOR, ADCY3, RFTN1, TMEM123, EEA1, ZNF696, CBX6,
GNB1, PIK3AP1, BID, TREX1, ZCCHC2, JUNB, ZNF787, ZFP36, SLC6A9, ESD, PTPRA, ARFGAP2, NARS1, TUBB3, EML2, CRYBG1, CALR, RNF121, TESK1, CBFB, GORASP2, ETS1, OAZ1, ZBTB7B, DGKD,
RHBDF2, DCAF11, ZC3H4, MTMR4, TGDS, RASSF1, MTCL2, GTF2I, LYPLA1, DUSP28, RPRD2, YBX1, HSPA8, DCAF17, MFNG, EGLN2, TXNRD2, PDE4A, GPR17, LRRC8D, BRIX1, PIM3, WBP2, PA2G4, SMIM12,
PPP5C, KLF10, PUS7, EIF2B5, KLF16, ARL14EP, SNX22, DCAF13, TNIP2, UNC93B1, SLC1A5, CSK, MMP23B, RBFA, BOD1, TARBP1, TUBA1C, AUTS2, NT5M, ZNF337, ARIH1, PMF1, ESR2, ANKRD28, PCBD2,
BCAS4, ZFP36L2, TMEM161A, TMED10, POU2F2, ARPC5L, TRIB3, RILPL2, MAT2A, SCAMP4, PFN1, RIMS3, SBNO1, LASP1, FOXO3, DLEU2, CACYBP, MCFD2, CDT1, UBR4, NRN1, TRAF3IP2, CTCF, E2F3, DCAKD,
MBLAC2, SCARNA6, LMNB2, CHD2, ABHD6, CENPM, POLR1D, HIVEP2, GINS3, SIK1, MALAT1, EDC4, LIMD2, LYRM7, SNX32, AP3M2, ADIPOR2, TNFRSF14, FAM163B, TSSC4, COA7, PER1, ST20, ABI3, KPNB1,
PIK3C2B, PRDM2, PPARGC1B, UFSP1, TERT, SRM, CALML6, INSR, FAR1, SLC6A6, RAN, GRINA, ETV6, EEF2, DLEU1, GRID1, MNT, NAA40, FHIT, KDM8, AMN, ZNF736, MAU2, BEND4, CCDC69,
SNHG5, NINJ1, DDX39A, THAP9, MGA, CSRNP1, PITPNC1, CD22, LRRFIP1, POLR2H, CAPNS1, CDK10, CCM2, ARID2, GATD3, NIPA2, FKBP5, MPND, BLNK, ZNF860, EP400P1, CHRAC1, TOLLIP, USP15, PIP4K2B,
RGS14, MPG, UCP2, GAPDH, PRCC, CALM2, NFATC2, RAB8A, HLA-DOA, EXOSC2, PTDSS2, RO60, NFRKB, RPL18AP3, SLC25A39, TEX44, SEPTIN7, PUS1, ILDR1, WBP4, KDM4B, SEH1L, LRFN4, TCL6, ANP32A,
NR4A3, TRIM41, PRR7, BACH1, AP4M1, RNF138, FAM78A, DNAJB12, ZDHHC14, TCF3, ZBTB10, DTX1, DDIT4, SLX4IP, TFAP4, AP1M2, TLE3, KDM2B, AP5S1, PRRC2B, SSBP4, RASSF2, CALCOCO1, IGF2BP3, SEC24D,
CEP85L, HDAC7, TRIM14, FOXN2, FOXK2, SREBF1, MAZ, ZNF639, MIDEAS, TUBB2B, CLPTM1L, C15orf62, SLC39A3, PTBP1, ZNF250, ATXN2L, RPS19BP1, ACSF3, IPMK, DIPK1A, ENTR1, TMEM39A, PPIF, CTDSP1, MYL6B,
MEF2D, CLCN4, VPS37B, VPS9D1, ELOVL6, MYL11, TSNARE1, AKAP8L, ARK2N, TPCN1, ODC1, GOLIM4, MAD2L1BP, ARPC1B, COXFA4L2, USP22, IGLC7, CCDC88C, PMVK, IQSEC1, FNBP4, GPCPD1, SLC39A13, ICAM2, TBL1XR1,
DDX19A, BAP1, LUC7L2, RAB40C, OTULIN, KHSRP, LIME1, CUX1, TMEM198, RAB11A, RAB35, NATD1, NPM1, BTF3, SLC29A1, DAZAP1, LSM14A, SLC35E1, PHPT1, ADAR, HSPE1, XPO6, TNFRSF13C, MYH9, SMAD2,
TGFBRAP1, MOB3A, PPIA, CNBP, LMNB1, RCBTB2, DALRD3, EMP3, SNORD60, PGPEP1L, BICD1, GFOD1, PATZ1, UBALD2, MAD1L1, PDE8A, TLR9, THEM6, MEX3C, SPAG4, RNF168, OR1D5, DHRS12, BICD2, PAX5,
XPO1, TUT1, SELPLG, TOR4A, ENTREP3, RALY, CDC25A, MRPL48, DIDO1, CD79B, SLC25A22, SLC38A2, TGFB1, ZFPM1, NFKB2, CCAR2, XYLT1, UMODL1-AS1, AKAP8, GNAZ, BRAT1, CD164, ANKRD23, LIG3, DNAJC10,
TRIB1, ADORA2A, KIF2A, SERBP1, ZC3H10, TRABD, GPR68, HMGN4, PABPC1, LAPTM5, CABIN1, PPIL1, RPS14, EFNA3, RHOF, SHISAL2A, QSER1, TMSB4XP6, RPS12, MYBL2, CIRBP, RNF44, LMAN1L, ESRRA, ZNF395,
RNF187, TASOR2, USPL1, E2F5, SYF2, ILF3, ZBTB7A, PCK2

Study: PMID:22102868
